GTP cyclohydrolase I activity
Canis lupus familiaris, Gene Ontology annotations

Catalysis of the reaction: GTP + H2O = 7,8-dihydroneopterin 3'-triphosphate + formate + H+.

Identifier: GO:0003934
Parent terms: is a GTP cyclohydrolase activity
Aspect: molecular function
Evidence codes: IEA electronic annotation

Genes annotated directly (1):
- GCH1 (GTP cyclohydrolase 1): enables, IEA
